Disease: visceral leishmaniasis
Species: Drosophila melanogaster
Database: Alliance of Genome Resources disease annotations
Description: A leishmaniasis that is the most severe form of the disease caused by protozoan parasites of the Leishmania genus, resulting in the infection of the internal organs such as liver, spleen and bone marrow. The symptoms include fever, weight loss, and an enlarged spleen and liver.
Identifier: DOID:9146
Synonyms: black fever; infection by visceral leishmaniasis; kala azar
Parent terms: is a bone disease; is a splenic disease; is a liver disease; is a leishmaniasis
Evidence codes: IEA electronic annotation

Associated genes (3):
- Mvl (Malvolio): implicated via orthology, IEA based on SLC11A1 (Hsa)
- cnc (cap-n-collar): marker via orthology, IEA based on NFE2L2 (Hsa)
- Ho (Heme oxygenase): marker via orthology, IEA based on HMOX1 (Hsa)
